# histidinol dehydrogenase activity

Organism: Candidozyma auris
Source: Gene Ontology annotations
Aspect: molecular function
Evidence codes: IEA electronic annotation

Catalysis of the reaction: H2O + L-histidinol + 2 NAD+ = 3 H+ + L-histidine + 2 NADH.

Genes annotated directly (1):
- CJI97_003537: enables, IEA

Identifier: GO:0004399
Parent terms: is a oxidoreductase activity, acting on the CH-OH group of donors, NAD or NADP as acceptor
